# PMC8569715-mmc2.docx-0-BUB1B BUB1B

Organism: Homo sapiens
Source: Enrichr library Rummagene kinases
Set type: gene sets mined from supplementary tables of open-access papers
Resource: https://rummagene.com/

Genes (19):
- CDC73 (cell division cycle 73)
- CIC (capicua transcriptional repressor)
- DDB2 (damage specific DNA binding protein 2)
- CDK12 (cyclin dependent kinase 12)
- CDKN2A (cyclin dependent kinase inhibitor 2A)
- CARD11 (caspase recruitment domain family member 11)
- CREBBP (CREB binding lysine acetyltransferase)
- CD79B (CD79b molecule)
- CYLD (CYLD lysine 63 deubiquitinase)
- CSF1R (colony stimulating factor 1 receptor)
- CD79A (CD79a molecule)
- CBL (Cbl proto-oncogene)
- DAXX (death domain associated protein)
- CRLF2 (cytokine receptor like factor 2)
- CHEK2 (checkpoint kinase 2)
- CDH1 (cadherin 1)
- CDK4 (cyclin dependent kinase 4)
- CBLB (Cbl proto-oncogene B)
- CTNNB1 (catenin beta 1)

Study: PMC8569715
